Gene list: mitochondrial unfolded protein response (GO:0034514)
Species: Caenorhabditis elegans
Database: WormEnrichr library Coexpression Predicted GO Biological Process 2018
Set type: genes predicted for the term from their co-expression with genes already linked to it

Genes (200):
Y54E10A.11 pcs-1 npp-10 vars-1 tars-1 fbf-2 ubr-5 atad-3 eel-1 npp-9 Y48C3A.20 ears-1 ced-5 chc-1 npp-14 ttc-7 glo-2 F52C12.2 rme-8 iars-2 F25G6.9 eif-3.B K12D12.5 rha-2 ppgn-1
cua-1 gcn-1 nol-6 smg-3 cpsf-1 dhc-1 mut-14 T05H10.1 nuo-5 top-3B F55F10.1 cox-15 ubr-1 cand-1 trpp-8 csr-1 F44E7.4 atp-2 mut-7 npp-3 tsn-1 hrde-1 atl-1 C34C12.8 rpn-2
vps-18 fln-1 Y59C2A.2 dna-2 sart-3 elpc-1 ran-3 vps-54 tiar-2 dyci-1 eelo-2 msh-6 Y45F10D.7 cls-2 letm-1 tftc-1 xpo-3 disl-2 tsr-1 pad-1 parg-1 znfx-1 imb-3 cdc-48.2 xpd-1
mrp-7 nsun-5 Y54E2A.4 set-9 prmt-5 rod-1 hrg-7 hmgs-1 npp-6 sqv-6 fcd-2 egl-45 haf-3 mars-1 drp-1 Y53C12B.1 mppa-1 rtel-1 pph-5 snf-6 tra-1 cox-10 abtm-1 Y54E10A.6 thoc-1
ymel-1 vps-11 taf-6.2 hsp-1 acl-11 R06F6.8 scc-2 tpp-2 pifk-1A K10C3.5 gars-1 zyg-9 let-765 skih-2 cra-1 spr-5 cogc-3 nsun-2 haf-6 dis-3 alkb-8 dnj-9 mppb-1 qars-1 aspm-1
epg-3 uba-1 coh-4 algn-8 prg-1 ama-1 mtrf-1L coq-8 cmtr-1 apc-17 ints-1 atm-1 erfa-3 rpn-5 iars-1 xpf-1 hcp-1 trr-1 Y57A10A.31 prde-1 Y92H12BL.1 rrf-3 shq-1 ech-5 uso-1
fars-1 daf-2 cogc-1 psme-4 npp-8 smgl-1 gmps-1 vps-16 gex-3 toe-1 tat-3 abcf-3 hsp-60 Y119D3B.14 mrps-15 pole-1 rga-3 agef-1 depd-5 sinh-1 nmy-2 hpo-29 wars-1 rpn-1 let-363
abce-1 mdt-17 npp-21 laf-1 npp-15 F55F8.3 sdha-2 lpd-3 zyg-8 tufm-1 ddl-3 spd-5 taf-2 met-2 par-4 ego-1 mrp-4 map-2 clh-6 wrn-1 pigw-1 sep-1 wago-4 vps-13D tufm-2
